Relations of Homo sapiens IQCJ-SCHIP1 in curated interaction databases, through Pathway Commons

IQCJ-SCHIP1 interacts with ATRIP (BioGRID) [PMID 33961781]; BACH1 (BioGRID) [PMID 33961781]; BICD1 (BioGRID) [PMID 33961781]; CALCOCO1 (BioGRID) [PMID 33961781]; CYTH3 (BioGRID) [PMID 33961781]; EML3 (BioGRID) [PMID 33961781]; EXOC3 (BioGRID) [PMID 33961781]; EXOC4 (BioGRID) [PMID 33961781]; EXOC5 (BioGRID) [PMID 33961781]; FGF13 (BioGRID) [PMID 33961781]; FGFR4 (BioGRID) [PMID 35384245]; FOS (HPRD) [PMID 15867431]; HTR6 (BioGRID) [PMID 28298427]; MTMR1 (BioGRID) [PMID 33961781]; MTMR2 (BioGRID) [PMID 33961781]; NEFM (BioGRID) [PMID 33961781]; NF2 (BioGRID/HPRD) [PMID 10669747]; NRBF2 (BioGRID) [PMID 33961781]; PRPF18 (BioGRID) [PMID 32296183]; PSMC5 (BioGRID) [PMID 33961781]; PSMD4 (BioGRID) [PMID 20195357]; PTMS (BioGRID) [PMID 20195357]; RAB11A (BioGRID) [PMID 34079125, 37232246]; RAB11FIP1 (BioGRID) [PMID 33961781]; RECQL (BioGRID) [PMID 33961781].
IQCJ-SCHIP1 interacts with RIGI (BioGRID) [PMID 32513696]; SCOC (BioGRID) [PMID 20195357, 28514442, 32296183, 33961781]; SKI (BioGRID) [PMID 33961781]; SMARCD1 (BioGRID) [PMID 32296183]; SYCE1L (BioGRID) [PMID 32296183]; TMSB4X (BioGRID) [PMID 20195357]; VWA8 (BioGRID) [PMID 33961781]; XPO1 (BioGRID) [PMID 26673895]; ZC3H13 (BioGRID) [PMID 20195357].
IQCJ-SCHIP1 is in a complex with EZR (CORUM) [PMID 25807495]; NHERF2 (CORUM) [PMID 25807495].